Organism: Homo sapiens
Source: Human Phenotype Ontology gene annotations

Genes with this phenotype in their diseases (1):
- GeneID:105804841: polydactyly of a triphalangeal thumb (OMIM:174500, very frequent)

Phenotype: Opposable triphalangeal thumb
A form of triphalangeal thumb that can be placed opposite the fingers of the same hand.
Identifier: HP:0005866
Parent terms: is a Triphalangeal thumb
